Set: OXYPHENBUTAZONE
Species: Homo sapiens
Database: Harmonizome dataset DGIdb Drug Targets 2026
Link: https://dgidb.org/results?searchType=drug&searchTerms=OXYPHENBUTAZONE
Set type: drug
Association: protein-drug associations by data aggregation and curation
Measurement: association by data aggregation

Genes (13):
PTGS1 PTGS2 ALB PLK1 SMAD3 ATXN2 KDM4A MAPT VDR NFE2L2 EHMT2 CYP3A4 AR
